Organism: Danio rerio
Source: Gene Ontology annotations
Aspect: molecular function
Evidence codes: IEA electronic annotation

Genes annotated directly (2):
- gcnt3 (glucosaminyl (N-acetyl) transferase 3, mucin type): enables, IEA
- gcnt4a (glucosaminyl (N-acetyl) transferase 4a): enables, IEA

GO term: beta-1,3-galactosyl-O-glycosyl-glycoprotein beta-1,6-N-acetylglucosaminyltransferase activity
Catalysis of the reaction: UDP-N-acetyl-D-glucosamine + beta-D-galactosyl-(1->3)-N-acetyl-D-galactosaminyl-R = UDP + beta-D-galactosyl-(1->3)-[N-acetyl-beta-D-glucosaminyl-(1->6)]-N-acetyl-D-galactosaminyl-R. This reaction is the addition of N-acetyl-alpha-D-glucosamine to the core 1 structure of O-glycans forming core 2.
Identifier: GO:0003829
Parent terms: is a acetylglucosaminyltransferase activity; is a catalytic activity, acting on a glycoprotein
